increased size of the rhombic lip
Xenopus laevis, Xenbase phenotype annotations

An increase in the size of the rhombic lip.

Identifier: XPO:0130414
Synonyms: enlarged rhombic lip

Genes whose perturbation gives this phenotype (1):
- barhl1.L (BarH like homeobox 1 L homeolog): morpholino injection PMID:38860486
